Gene set: negative regulation of apoptotic signaling pathway (GO:2001234)
Species: Drosophila melanogaster
Database: FlyEnrichr library GO Biological Process GeneRIF Predicted zscore
Set type: genes predicted for the term from their co-expression with genes already linked to it

Genes (76):
- l(2)gd1 (lethal (2) giant discs 1)
- mbc (myoblast city)
- pnr (pannier)
- Hem (HEM-protein)
- Pi3K92E (Phosphatidylinositol 3-kinase 92E)
- Snoo (Sno oncogene)
- Rac2 (Rac2)
- puc (puckered)
- CrebB (Cyclic-AMP response element binding protein B)
- cher (cheerio)
- Dscam1 (Down syndrome cell adhesion molecule 1)
- Rel (Relish)
- Akt (Akt kinase)
- unc-5 (unc-5)
- mop (myopic)
- babo (baboon)
- cora (coracle)
- Slik (Sterile20-like kinase)
- CrebA (Cyclic-AMP response element binding protein A)
- bun (bunched)
- kay (kayak)
- Xbp1 (X box binding protein-1)
- dl (dorsal)
- InR (Insulin-like receptor)
- LanB1 (LanB1)
- pigs (pickled eggs)
- loco (locomotion defects)
- Map205 (Microtubule-associated protein 205)
- mew (multiple edematous wings)
- Jra (Jun-related antigen)
- trio (trio)
- pnt (pointed)
- Socs36E (Suppressor of cytokine signaling at 36E)
- spz (spatzle)
- aop (anterior open)
- Hipk (Homeodomain interacting protein kinase)
- C1GalTA (Core 1 Galactosyltransferase A)
- LKRSDH (Lysine ketoglutarate reductase/saccharopine dehydrogenase)
- robo1 (roundabout 1)
- kibra (kibra)
- Swip-1 (Swiprosin-1)
- kuz (kuzbanian)
- Pak (p21-activated kinase)
- upd3 (unpaired 3)
- Ten-m (Tenascin major)
- Pvf2 (PDGF- and VEGF-related factor 2)
- alpha-Spec (alpha Spectrin)
- shn (schnurri)
- GEFmeso (Guanine nucleotide exchange factor in mesoderm)
- CDase (Ceramidase)
- pirk (poor Imd response upon knock-in)
- kug (kugelei)
- ap (apterous)
- cv-2 (crossveinless 2)
- stac (staccato)
- tara (taranis)
- tefu (telomere fusion)
- sd (scalloped)
- zip (zipper)
- Vps13 (Vacuolar protein sorting 13)
- Dark (Death-associated APAF1-related killer)
- AGO2 (Argonaute 2)
- Pak3 (Pak3)
- LanB2 (Laminin B2)
- Ets21C (Ets at 21C)
- Kdm2 (Lysine demethylase 2)
- kst (karst)
- Xrp1 (Xrp1)
- ppk28 (pickpocket 28)
- Traf4 (TNF-receptor-associated factor 4)
- Myo31DF (Myosin 31DF)
- SREBP (Sterol regulatory element binding protein)
- Gprk2 (G protein-coupled receptor kinase 2)
- mys (myospheroid)
- mib1 (mind bomb 1)
- Apc (APC-like)
